Organism: Schizosaccharomyces pombe
Source: PomBase single-locus phenotype annotations

Genes whose perturbation gives this phenotype (9):
- alp11 (tubulin-specific chaperone cofactor B): alp11-924 (partial_amino_acid_deletion, Not assayed or wild type, microscopy) PMID:10473641
- alp31 (tubulin-specific chaperone cofactor A Alp31): alp31delta (deletion, microscopy) PMID:10978278
- asp1 (inositol hexakisphosphate kinase/inositol pyrophosphate synthase): asp1-delta1 (partial_amino_acid_deletion, Knockdown, microscopy) PMID:10388810
- bgs1 (primary septum and spore wall linear 1,3-beta-glucan synthase catalytic subunit Bgs1): bgs1delta (deletion, microscopy) PMID:10545452
- cdc15 (F-BAR domain protein Cdc15): cdc15deltaSH3 (partial_amino_acid_deletion, Not assayed or wild type, microscopy) PMID:23093943
- fic1 (contractile ring-membrane anchor Fic1): fic1-C (partial_amino_acid_deletion, Not assayed or wild type, microscopy) PMID:23093943
- pck2 (protein kinase C Pck2): pck2+ (wild_type, Overexpression, microscopy) PMID:8491190
- spa2 (GTPase-activating protein): spa2+ (wild_type, Overexpression, microscopy) PMID:25428987
- tef102 (translation elongation factor EF-1 alpha Ef1a-b): tef102+ (wild_type, Overexpression, microscopy) PMID:10526238

Further genes annotated to more specific terms (2):
its3, sts5

Phenotype: abnormal vegetative cell polarity
A cellular process phenotype observed in the vegetative growth phase of the life cycle in which the establishment or maintenance of cell polarity is abnormal.
Identifier: FYPO:0000026
Synonyms: abnormal cell polarity during vegetative growth; abnormal cell polarity process during vegetative growth; abnormal establishment or maintenance of cell polarity during vegetative growth; cell polarity defects during vegetative growth
Parent terms: is a abnormal cellular process during vegetative growth; is a abnormal cell polarity
Child terms with annotated genes: abnormal establishment or maintenance of actin cytoskeleton polarity during vegetative growth (2)
